microRNA set: cholest-5-ene-3-beta,7-alpha-diol 3-beta-dehydrogenase activity (GO:0047016)
Species: Homo sapiens
Database: miEAA, GO Annotations indirect mature

microRNAs (22):
hsa-miR-1-3p, hsa-miR-103b, hsa-miR-1827, hsa-miR-335-5p, hsa-miR-377-5p, hsa-miR-4283, hsa-miR-4437, hsa-miR-4649-3p, hsa-miR-4722-5p, hsa-miR-4773, hsa-miR-532-3p, hsa-miR-6085, hsa-miR-6086, hsa-miR-662, hsa-miR-665, hsa-miR-6749-3p, hsa-miR-6808-5p, hsa-miR-6813-5p, hsa-miR-6840-3p, hsa-miR-6893-5p, hsa-miR-6894-5p, hsa-miR-940
